Organism: Sus scrofa
Source: Gene Ontology annotations
Aspect: biological process
Evidence codes: ISS sequence or structural similarity

Genes annotated directly (1):
- CDC20 (cell division cycle 20): involved in, ISS

Further genes annotated to more specific terms (1):
- ANAPC1 (anaphase promoting complex subunit 1)

GO term: metaphase/anaphase transition of cell cycle
The cell cycle process in which a cell progresses from metaphase to anaphase as part of the cell cycle.
Identifier: GO:0044784
Parent terms: is a regulation of sister chromatid segregation; is a cell cycle phase transition
Child terms with annotated genes: metaphase/anaphase transition of mitotic cell cycle (1); metaphase/anaphase transition of meiotic cell cycle (1)
